Disease: colorectal adenoma
Species: Homo sapiens
Database: Alliance of Genome Resources disease annotations
Description: An intestinal benign neoplasm that has material basis in epithelial tissue of glandular origin and is located in colon and located in rectum.
Identifier: DOID:0050860
Parent terms: is a intestinal benign neoplasm; is a adenoma; is a Colorectal Neoplasms
Evidence codes: IAGP association of genotype and phenotype; IDA direct assay; IEP expression pattern

Associated genes (24):
- BIRC7 (baculoviral IAP repeat containing 7): marker, IEP PMID:21122381
- CYP24A1 (cytochrome P450 family 24 subfamily A member 1): implicated, IAGP PMID:27978548; IAGP PMID:26241700
- EZH2 (enhancer of zeste 2 polycomb repressive complex 2 subunit): marker, IEP PMID:30214616
- F5 (coagulation factor V): marker, IEP PMID:30971492
- FOS (Fos proto-oncogene, AP-1 transcription factor subunit): marker, IEP PMID:8264230
- GPX2 (glutathione peroxidase 2): marker, IEP PMID:30469315
- GPX3 (glutathione peroxidase 3): marker, IEP PMID:30469315
- GSTM1 (glutathione S-transferase mu 1): implicated, IAGP PMID:20375710
- GSTP1 (glutathione S-transferase pi 1): implicated, IAGP PMID:20375710
- JUN (Jun proto-oncogene, AP-1 transcription factor subunit): marker, IEP PMID:8264230
- MAPK8 (mitogen-activated protein kinase 8): marker, IEP PMID:21122381 | implicated, IDA PMID:23082052
- MIR193B (microRNA 193b): marker, IEP PMID:29226653
- MIR224 (microRNA 224): marker, IEP PMID:25919696
- PTCH1 (patched 1): marker, IEP PMID:24612059
- PTGIS (prostaglandin I2 synthase): implicated, IAGP PMID:16537708
- RAF1 (Raf-1 proto-oncogene, serine/threonine kinase): marker, IEP PMID:21122381
- SELENOH (selenoprotein H): marker, IEP PMID:30469315
- SELENOP (selenoprotein P): marker, IEP PMID:30469315
- SELENOS (selenoprotein S): marker, IEP PMID:30469315
- SEPHS2 (selenophosphate synthetase 2): marker, IEP PMID:30469315
- SMAD4 (SMAD family member 4): marker, IEP PMID:11480790
- TNFRSF1A (TNF receptor superfamily member 1A): marker, IEP PMID:23082052
- TTR (transthyretin): marker, IEP PMID:21136704; IEP PMID:33739034
- TXNRD3 (thioredoxin reductase 3): marker, IEP PMID:30469315
